# OAW-42

Organism: Homo sapiens
Source: Harmonizome dataset Sanger Dependency Map Cancer Cell Line Proteomics
Set type: cell line
Association: gene-cell line associations by differential expression of genes across cell lines
Measurement: protein expression by mass spectrometry

cell line derived from Ovarian Carcinoma Metastasis (Cell Model Passports, SIDM00480)

Higher abundance (100):
AARS2, ACSL1, ADGRL2, AGRN, AKR1B1, ANKRD30B, ANXA4, AP2A2, ARMCX2, ATPAF1, ATRN, BCKDK, BRD8, C19orf53, CANX, CCDC167, CCDC47, CD2BP2, CLPP, CPNE8, CPVL, CTSC, DDRGK1, DDX23, DOCK9,
EARS2, EPB41L5, FILIP1L, FLYWCH2, GALNT11, GATC, GCC2, GLS2, GLYR1, GNA13, GNAI1, GNAT2, GNS, GPRC5C, HAVCR1, HNRNPAB, HOXC10, HSPA9, IL18R1, ISCA2, JAG1, KPNA2, KPNA7, LAMA5, LAMB1,
LAMC1, MCU, MDC1, MGST3, MRPS28, NAGA, NBN, NID2, NUMB, NUP210, NUP50, PARD6B, PDXK, PHF5A, PLD2, POR, PPHLN1, PRKCI, PRPF6, PTPRS, RAB21, RBPMS, RDH10, REEP4, RIPK2,
RNASET2, RNF185, RNF25, SCAMP3, SCIN, SCRIB, SLC25A15, SLC27A1, SLC8A1, SNX2, SNX5, SOD3, SPTLC2, STX18, STX6, SYNE2, TADA2B, TAF4, TCOF1, TELO2, TLN2, TPR, TXNDC15, USP39, UXS1

Lower abundance (99):
- PKIG (cAMP-dependent protein kinase inhibitor gamma)
- GTPBP6 (GTP binding protein 6)
- TDRD3 (tudor domain containing 3)
- GOT2 (glutamic-oxaloacetic transaminase 2)
- CDCP1 (CUB domain containing protein 1)
- NPAT (nuclear protein, coactivator of histone transcription)
- JAM3 (junctional adhesion molecule 3)
- HELZ (helicase with zinc finger)
- GGPS1 (geranylgeranyl diphosphate synthase 1)
- RSPRY1 (ring finger and SPRY domain containing 1)
- PPP6C (protein phosphatase 6 catalytic subunit)
- KIF5C (kinesin family member 5C)
- PSMG4 (proteasome assembly chaperone 4)
- ITGA11 (integrin subunit alpha 11)
- BIRC5 (baculoviral IAP repeat containing 5)
- ACTR10 (actin related protein 10)
- CRAT (carnitine O-acetyltransferase)
- LRRC57 (leucine rich repeat containing 57)
- RASAL2 (RAS protein activator like 2)
- SLC38A10 (solute carrier family 38 member 10)
- SLC1A4 (solute carrier family 1 member 4)
- CHD8 (chromodomain helicase DNA binding protein 8)
- RAB12 (RAB12, member RAS oncogene family)
- FGG (fibrinogen gamma chain)
- MIX23 (mitochondrial matrix import factor 23)
- MAEA (macrophage erythroblast attacher, E3 ubiquitin ligase)
- NDE1 (nudE neurodevelopment protein 1)
- PRMT2IP (PRMT2 interacting protein)
- EIF1AD (eukaryotic translation initiation factor 1A domain containing)
- APC2 (APC regulator of Wnt signaling pathway 2)
- MACROD1 (mono-ADP ribosylhydrolase 1)
- RHOXF1 (Rhox homeobox family member 1)
- TACSTD2 (tumor associated calcium signal transducer 2)
- KLRG2 (killer cell lectin like receptor G2)
- ZNF609 (zinc finger protein 609)
- DPF2 (double PHD fingers 2)
- SLC7A3 (solute carrier family 7 member 3)
- HNRNPH3 (heterogeneous nuclear ribonucleoprotein H3)
- FABP5P11 (fatty acid binding protein 5 pseudogene 11)
- PLCG1 (phospholipase C gamma 1)
- ARHGAP23 (Rho GTPase activating protein 23)
- SPCS3 (signal peptidase complex subunit 3)
- LCP1 (lymphocyte cytosolic protein 1)
- EPCAM (epithelial cell adhesion molecule)
- LGALS4 (galectin 4)
- NECAP1 (NECAP endocytosis associated 1)
- ENTPD1 (ectonucleoside triphosphate diphosphohydrolase 1)
- CAPZA1 (capping actin protein of muscle Z-line subunit alpha 1)
- SFXN4 (sideroflexin 4)
- EDC3 (enhancer of mRNA decapping 3)
- GJA1 (gap junction protein alpha 1)
- MGAT1 (alpha-1,3-mannosyl-glycoprotein 2-beta-N-acetylglucosaminyltransferase)
- CASP7 (caspase 7)
- FGFRL1 (fibroblast growth factor receptor like 1)
- ADD3 (adducin 3)
- OSBP2 (oxysterol binding protein 2)
- MAL2 (mal, T cell differentiation protein 2)
- C9orf78 (chromosome 9 open reading frame 78)
- USP47 (ubiquitin specific peptidase 47)
- DYNLL2 (dynein light chain LC8-type 2)
- NDUFV3 (NADH:ubiquinone oxidoreductase subunit V3)
- NAE1 (NEDD8 activating enzyme E1 subunit 1)
- USP8 (ubiquitin specific peptidase 8)
- ZFAND1 (zinc finger AN1-type containing 1)
- CD44 (CD44 molecule (IN blood group))
- EIF4G2 (eukaryotic translation initiation factor 4 gamma 2)
- RPP14 (ribonuclease P/MRP subunit p14)
- SMAD4 (SMAD family member 4)
- CCDC88C (coiled-coil and HOOK domain protein 88C)
- SAAL1 (serum amyloid A like 1)
- SMAD1 (SMAD family member 1)
- ARHGEF39 (Rho guanine nucleotide exchange factor 39)
- SLC75A1 (solute carrier family 75 member 1)
- TCF25 (TCF25 ribosome quality control complex subunit)
- ATP2B1 (ATPase plasma membrane Ca2+ transporting 1)
- STK26 (serine/threonine kinase 26)
- CMAS (cytidine monophosphate N-acetylneuraminic acid synthetase)
- TPPP3 (tubulin polymerization promoting protein family member 3)
- SLC12A4 (solute carrier family 12 member 4)
- RFTN1 (raftlin, lipid raft linker 1)
- TBC1D10B (TBC1 domain family member 10B)
- SORD (sorbitol dehydrogenase)
- AKR1C2 (aldo-keto reductase family 1 member C2)
- HLA-F (major histocompatibility complex, class I, F)
- UQCC3 (ubiquinol-cytochrome c reductase complex assembly factor 3)
- HSF1 (heat shock transcription factor 1)
- MICAL3 (microtubule associated monooxygenase, calponin and LIM domain containing 3)
- CSNK2A2 (casein kinase 2 alpha 2)
- ST3GAL6 (ST3 beta-galactoside alpha-2,3-sialyltransferase 6)
- TOE1 (target of EGR1, exonuclease)
- ABCC3 (ATP binding cassette subfamily C member 3)
- TAOK3 (TAO kinase 3)
- CALHM2 (calcium homeostasis modulator family member 2)
- THEM4 (thioesterase superfamily member 4)
- LOC105375230 (uncharacterized LOC105375230)
- FBXO30 (F-box protein 30)
- ATG2A (autophagy related 2A)
- CENPM (centromere protein M)
- VPS26B (VPS26 retromer complex component B)

Link: https://cellmodelpassports.sanger.ac.uk/passports/SIDM00480
